# negative regulation of chemokine production

Organism: Homo sapiens
Source: Gene Ontology annotations
Aspect: biological process
Evidence codes: IDA direct assay; IEA electronic annotation; IMP mutant phenotype; ISS sequence or structural similarity

Any process that stops, prevents, or reduces the frequency, rate, or extent of chemokine production.

Genes annotated directly (13):
- ELANE (elastase, neutrophil expressed): involved in, IDA PMID:12223522
- F2RL1 (F2R like trypsin receptor 1): involved in, IDA PMID:19865078
- IL6 (interleukin 6): involved in, ISS
- LGALS9 (galectin 9): involved in, IMP (occurs in dendritic cell, human; happens during cellular response to virus; has input CCL8) PMID:25754930
- LILRB4 (leukocyte immunoglobulin like receptor B4): involved in, IMP (occurs in myeloid dendritic cell, human; has input CXCL11) PMID:19380766
- MIR106A (microRNA 106a): involved in, IDA (has input BMP2; occurs in mesenchymal stem cell of adipose tissue; causally upstream of negative regulation of BMP signaling pathway) PMID:23399447
- MIR140 (microRNA 140): involved in, IMP (has input BMP2; occurs in mesenchymal stem cell; causally upstream of negative regulation of BMP signaling pathway) PMID:24928442; IMP (has input BMP2; occurs in mesenchymal stem cell; part of negative regulation of osteoblast differentiation) PMID:24928442
- MIR17 (microRNA 17): involved in, IDA (has input BMP2; occurs in mesenchymal stem cell of adipose tissue; causally upstream of negative regulation of BMP signaling pathway) PMID:23399447; IMP (has input BMP2; occurs in mesenchymal stem cell of adipose tissue; causally upstream of negative regulation of osteoblast differentiation; causally upstream of negative regulation of BMP signaling pathway; has input BMP2) PMID:23399447
- MIR214 (microRNA 214): involved in, IDA (has input BMP2; occurs in mesenchymal stem cell of the bone marrow; causally upstream of negative regulation of BMP signaling pathway) PMID:30703347
- MIR26B (microRNA 26b): acts upstream of, IDA (occurs in peripheral blood mononuclear cell; has output CCL5) PMID:26222045
- MIR34A (microRNA 34a): involved in, IDA (has input CXCL11; has input CXCL14; has input CXCL16; has input CXCL12) PMID:33229509
- MIR590 (microRNA 590): acts upstream of, IDA (occurs in macrophage; part of low-density lipoprotein particle mediated signaling) PMID:25149060
- SIGIRR (single Ig and TIR domain containing): involved in, ISS; IEA

Further genes annotated to more specific terms (18):
C1QTNF3, CD24, OAS1, IL10, MEFV, ARG2, NR1H4, MAP2K5, GSTP1, MUL1, OAS3, SIRPA, KLF4, TICAM2, SOCS5, MIR146A, APOD, MIR766

Identifier: GO:0032682
Synonyms: down regulation of chemokine production; down-regulation of chemokine production; downregulation of chemokine production
Parent terms: is a negative regulation of cytokine production; is a regulation of chemokine production
Regulates: negatively regulates chemokine production
Child terms with annotated genes: negative regulation of chemokine (C-X-C motif) ligand 9 production (1); negative regulation of monocyte chemotactic protein-1 production (6); negative regulation of macrophage inflammatory protein 1 alpha production (3); negative regulation of chemokine (C-C motif) ligand 4 production (1); negative regulation of chemokine (C-C motif) ligand 5 production (6); negative regulation of IP-10 production (4); negative regulation of chemokine (C-X-C motif) ligand 2 production (6)
